Disease: acrocephalosyndactylia
Species: Rattus norvegicus
Database: Alliance of Genome Resources disease annotations
Description: A synostosis that results in craniosynostosis and syndactyly.
Identifier: DOID:12960
Synonyms: Acrocephalosyndactyly (Apert); Acrocephalosyndactyly, Type 1; Acrocephaly, Skull Asymmetry, and Mild Syndactyly; ACS1; Apert Crouzon Disease; Apert Syndrome
Parent terms: is a syndactyly; is a synostosis; is a craniosynostosis
Child terms with annotated genes: Carpenter syndrome (2); Pfeiffer syndrome (2); Greig cephalopolysyndactyly syndrome (1); Saethre-Chotzen syndrome (3)
Evidence codes: IEA electronic annotation

Associated genes (3):
- Fgfr1 (Fibroblast growth factor receptor 1): implicated via orthology, IEA based on FGFR1 (Hsa)
- Twist1 (twist family bHLH transcription factor 1): implicated via orthology, IEA based on TWIST1 (Hsa)
- Fgfr2 (fibroblast growth factor receptor 2): implicated via orthology, IEA based on FGFR2 (Hsa), Fgfr2 (Mmu); IEA based on FGFR2 (Hsa)

Further genes annotated to more specific terms (4):
Gli3, Megf8, Rab23, Twist2
